Organism: Homo sapiens
Source: HGNC gene groups

Members (16):
- RNF113A (ring finger protein 113A)
- CWC15
- PLRG1 (pleiotropic regulator 1)
- CWC25
- CWC27
- CWC22
- SNW1 (SNW domain containing 1)
- CDC40 (cell division cycle 40)
- SLU7
- BUD13
- BUD31
- GPKOW (G-patch domain and KOW motifs)
- DHX40 (DEAH-box helicase 40)
- SRRM2 (serine/arginine repetitive matrix 2)
- YJU2B (YJU2 splicing factor homolog B)
- RBM22 (RNA binding motif protein 22)

Gene group: NTC associated proteins
References: PMID:20659013.
Identifier: HGNC group 1498
